# NICOTINE POLACRILEX

Organism: Homo sapiens
Source: DGIdb

Targets (43):
- CHRNA4 (cholinergic receptor nicotinic alpha 4 subunit): agonist; ChEMBL, DTC, GuideToPharmacology, TEND, TTD, TdgClinicalTrial
- NRXN1 (neurexin 1): PharmGKB
- CHRNA2 (cholinergic receptor nicotinic alpha 2 subunit): TEND, TdgClinicalTrial
- AFP (alpha fetoprotein): NCI
- SLC6A3 (solute carrier family 6 member 3): NCI
- ELANE (elastase, neutrophil expressed): NCI
- CYP3A4 (cytochrome P450 family 3 subfamily A member 4): NCI
- ABCB1 (ATP binding cassette subfamily B member 1): NCI
- CP (ceruloplasmin): NCI
- FMO1 (flavin containing dimethylaniline monoxygenase 1): PharmGKB
- HTR3B (5-hydroxytryptamine receptor 3B): PharmGKB
- E2F1 (E2F transcription factor 1): NCI
- CHRNA9 (cholinergic receptor nicotinic alpha 9 subunit): inhibitor; GuideToPharmacology, TEND, TdgClinicalTrial
- CDKN1A (cyclin dependent kinase inhibitor 1A): NCI
- ADGRL3 (adhesion G protein-coupled receptor L3): PharmGKB
- POR (cytochrome p450 oxidoreductase): PharmGKB
- GRIN3A (glutamate ionotropic receptor NMDA type subunit 3A): PharmGKB
- CDK4 (cyclin dependent kinase 4): NCI
- NRG1 (neuregulin 1): NCI
- DDIT3 (DNA damage inducible transcript 3): NCI
- TGFB1 (transforming growth factor beta 1): NCI
- BDNF (brain derived neurotrophic factor): NCI
- VHL (von Hippel-Lindau tumor suppressor): NCI
- APOE (apolipoprotein E): PharmGKB
- CHRNB2 (cholinergic receptor nicotinic beta 2 subunit): agonist; ChEMBL, DTC, TEND, TdgClinicalTrial
- CREB1 (cAMP responsive element binding protein 1): NCI
- BAX (BCL2 associated X, apoptosis regulator): NCI
- CHRNA3 (cholinergic receptor nicotinic alpha 3 subunit): agonist; GuideToPharmacology
- CHRNA7 (cholinergic receptor nicotinic alpha 7 subunit): TEND, TdgClinicalTrial
- CHRNA10 (cholinergic receptor nicotinic alpha 10 subunit): inhibitor; GuideToPharmacology, TEND, TdgClinicalTrial
- DRD4 (dopamine receptor D4): PharmGKB
- DBH (dopamine beta-hydroxylase): PharmGKB
- DRD1 (dopamine receptor D1): PharmGKB
- EPB41 (erythrocyte membrane protein band 4.1): PharmGKB
- TRPA1 (transient receptor potential cation channel subfamily A member 1): activator; GuideToPharmacology
- MAOA (monoamine oxidase A): PharmGKB
- LEP (leptin): NCI
- UGT1A7 (UDP glucuronosyltransferase family 1 member A7): NCI
- NR4A1 (nuclear receptor subfamily 4 group A member 1): NCI
- CYP2D6 (cytochrome P450 family 2 subfamily D member 6 (gene/pseudogene)): PharmGKB
- UGT1A4 (UDP glucuronosyltransferase family 1 member A4): NCI
- CHAT (choline O-acetyltransferase): PharmGKB
- NTF3 (neurotrophin 3): NCI
